Organism: Rattus norvegicus
Source: Alliance of Genome Resources disease annotations
Evidence codes: IEA electronic annotation

Associated genes (1):
- Por (cytochrome p450 oxidoreductase): implicated via orthology, IEA based on POR (Hsa)

Disease: Antley-Bixler syndrome with disordered steroidogenesis
An Antley-Bixler syndrome that is characterized at birth or prenatally by malformations and deformities affecting the majority of the skeleton and other areas of the body with autosomal recessive inheritance of the FGFR2 gene.
Identifier: DOID:0050462
Synonyms: ABS1; Antley-Bixler syndrome, autosomal dominant; Antley-Bixler syndrome like phenotype with disordered steroidogenesis; Antley-Bixler Syndrome with Genital Anomalies and Disordered Steroidogenesis; Congenital Adrenal Hyperplasia Due To Apparent Combined P450c17 and P450c21 Deficiency; POR deficiency
Parent terms: is a autosomal recessive disease; is a Antley-Bixler syndrome; is a Urogenital Abnormalities
